ribonuclease P RNA binding
Homo sapiens, Harmonizome dataset GO Molecular Function Annotations 2025

Interacting selectively and non-covalently with the RNA subunit of ribonuclease P. (Gene Ontology, GO_0033204)

Link: http://amigo.geneontology.org/amigo/term/GO:0033204
Set type: molecular function
Association: gene-molecular function associations from curated gene annotations
Measurement: association by literature curation

Genes (10):
NLRP2B, POP5, POP7, PYDC1, RPP14, RPP21, RPP25, RPP30, RPP38, RPP40
